Organism: Homo sapiens
Source: Harmonizome dataset Pathway Commons Protein-Protein Interactions
Set type: interacting protein
Association: protein-protein associations from low-throughput or high-throughput protein-protein interaction data
Measurement: association by data aggregation

Genes (217):
CDK1, RIPK2, BMPR1A, CDK2, ATP5F1B, HIPK3, EPHB2, PKN3, PAK4, TANK, MAP3K3, CCNH, SACK1A, CSNK1A1, ARHGEF28, ACTB, NLK, MAP3K11, TNIK, WEE1, AZI2, LIMK1, ATF2, RPS6KA2, SRC,
MAP3K1, AURKB, NUAK1, TRAF2, CSNK2B, ATAD3B, PTK2, ADCK1, CAD, HIPK1, MAPK6, H1-1, GFPT1, DCTPP1, PTPN18, MAP4K3, ARAF, PARD3, MARK4, ATP5F1C, ABL2, EFNB3, AP2M1, MARK3, MAP4K5,
DYRK1A, BTK, ANAPC7, FYN, EPHB1, TNFRSF14, CAMKK2, MELK, TBK1, JAK1, RPS6KA1, MAP3K4, ACTN4, CDC42BPA, ADK, SRRM2, GSN, GAK, MST1R, ALPK3, PRKCB, MNAT1, MAPK10, CAMK2B, RAC1,
ACVR1, PTK2B, TESK2, SYK, ALK, CSNK1D, PRKDC, RHOA, CSNK1G3, ATP5F1A, ABL1, MERTK, ANAPC5, CAMK2G, FGFR1, PRKAB1, C2CD5, CFL1, STK4, CLK1, RHOB, CSNK2A1, TUBA1B, NOTCH1, CSNK2A2,
CDK12, SPEG, PRKCQ, MAP4K2, EFNB2, UBC, ACVR1B, CDC42, PRKAB2, HSP90AB1, CAMK2D, SSH1, FER, YES1, MBP, GSK3B, RPS6KA3, PRKAA1, TYK2, INPPL1, EPHB6, MAP3K2, PIP4K2C, JAK2, IRAK1,
HCK, CSNK1E, SIK2, TTN, KIT, CDK9, ACVR2B, HNF4A, GSK3A, ALDOA, DSTN, PRKCA, TNK1, TMEM94, AXL, MLLT1, LYN, G3BP1, PLK4, PKMYT1, EPHB3, BCR, STK16, EPHA7, NQO2,
TAOK1, TAOK3, BMP2K, EFNB1, CSK, PDPK1, MAP2K2, PKN1, EIF2AK4, TMX1, MARK2, PDHA1, PRKCD, NTRK1, TBKBP1, IKBKE, DOK1, DCK, AAK1, ACOX3, BRD3, DOK2, SHC1, RHOC, EPHB4,
EIF2AK1, NEK11, CDC37, HSP90AA1, MAPK1, FRYL, CDK5, PDE4A, COQ8A, LSM14A, GRAMD1A, EIF3J, HRNR, SSB, ANP32A, AURKA, ULK3, SIK3, EPHA2, ANXA2, NEK9, AP2A1, MAPK9, SEC16A, MAPK3,
ROCK1, CDK7, NCK2, AP2B1, TEC, SLK, ADAM28, TNK2, GAPVD1, PRKD2, ROCK2, TGFBR1, MAPK14, AFF4, BRAF, DDR1, ACAD11

Gene list: LIMK2
LIM domain kinase 2. There are approximately 40 known eukaryotic LIM proteins, so named for the LIM domains they contain. LIM domains are highly conserved cysteine-rich structures containing 2 zinc fingers. Although zinc fingers usually function by binding to DNA or RNA, the LIM motif probably mediates protein-protein interactions. LIM kinase-1 and LIM kinase-2 belong to a small subfamily with a unique combination of 2 N-terminal LIM motifs and a C-terminal protein kinase domain. The protein encoded by this gene is phosphorylated and activated by ROCK, a downstream effector of Rho, and the encoded protein, in turn, phosphorylates cofilin, inhibiting its actin-depolymerizing activity. It is thought that this pathway contributes to Rho-induced reorganization of the actin cytoskeleton. At least three transcript variants encoding different isoforms have been found for this gene. [provided by RefSeq, Jul 2008] (NCBI Entrez Gene Database, 3985)
Link: http://www.ncbi.nlm.nih.gov/gene/3985
